ZNF224 human tf ARCHS4 coexpression
Homo sapiens, Enrichr library ARCHS4 TFs Coexp

Set type: genes whose expression correlates most with the named gene across public RNA-seq samples
Resource: http://amp.pharm.mssm.edu/archs4

Genes (299):
ATP5MG, KANSL1L, SCART1, ODF2L, SETMAR, MITD1, CCDC90B, KCNV1, STK33, INO80C, ACOT11, INTU, OR4A14P, EFCAB12, AC073333.1, FGF13, WDPCP, LCOR, DPY19L2P2, ZNF621, CECR7, CTD-2554C21.2, RP11-646I6.3, SZT2, MED13P1,
ZNF736, ADAMTSL3, LINC00680, CFLAR, ZNF761, ZNF585A, AC024560.3, USP32P1, POTEC, ARL17A, ZNF519, C3orf70, ARHGAP28, EFCAB3, ANKRD36BP2, ZNF37A, RSPRY1, CCDC30, NEDD4, ZNF836, GADL1, PRDM7, NONOP2, CFL1P1, IGFL4,
GSTO2, TCAF2, UNC80, KLRD1, SGK3, KMT2A, SENP5, GABPB2, ANKLE1, CYB5R4, RASEF, RGPD5, HLA-DQA1, ACSF3, RP11-203I2.2, RP11-307A17.2, CYB5R5, XRCC2, ZDHHC15, TIGD1, NPAP1, SLC14A2, EPB41L4A, ZBTB37, PCSK5,
TCF4, DYNAP, WHAMMP3, MYLK3, AP4M1, ZC3H11D, TRIM13, TTC7B, TMEM182, KYNU, REDIC1, SULT1B1, GOLGA2P5, RP11-809N15.3, ZNF91, ATP10B, SFT2D2, RP11-447H19.4, EFCAB6, CRYBB2P1, DBT, ZNF667, SUCLG2P4, KCNE4, ALG11,
FAM106A, GPR137C, ZPBP2, DMAC2L, TOGARAM2, PGBD2, PCDHA4, CMTR2, DDHD1, LCN15, HLA-L, RO60, ATP9B, ZNF471, DELEC1, MEI1, FOXD4L5, RP11-308D16.2, S100PBP, LDHAL6CP, RP11-526A4.1, HTN1, DPYSL2, BMS1P17, GTF2IP7,
CTD-2311M21.2, CMSS1, MORC4, ZNF37BP, SLFN12L, ZNF562, ANKRD20A3P, ZNF670-ZNF695, ASPA, TRAPPC3L, SPATA6L, CAPS2, RP13-977J11.5, CFAP69, FAM111B, TMEM106B, LINC02898, PHIP, N4BP2L2, RP11-544A12.5, H3P16, ASB4, FAM47E, ANKRD20A19P, GALR1,
REXO1L1P, RDH16, RP11-574M7.1, KIR3DX1, CACNB4, POU5F2, ZNF790, RBM5, WTIP, HTRA4, AL023806.1, ZNF558, AMN1, MCF2L2, ZSCAN30, FAM228B, CYSLTR1, OPRM1, ZNF429, CCDC148, PRDM5, ANKEF1, RPS4XP5, APOL4, RICTOR,
CLLU1, RP11-124L9.2, KIF6, TBC1D32, DNM1P51, LCLAT1, ZNF264, BAZ2B, KLF8, AL354822.1, EPPIN, ZNF506, TRIM4, CNTNAP3B, EFHC1, GYG2P1, MIPOL1, TMEM229B, HELB, C12orf60, ATXN3, KCNA7, PATE4, RP1-191J18.65, TTC34,
ROCK1P1, SEC14L3, MYORG, ABCA9, KRABD5, WDR5B, GARRE1, ADAM32, OLA1P3, FBXO15, B4GALNT2, CLN5, NXNL2, KIAA1328, LHFPL5, SHC4, RP11-9J18.1, TEX35, RP11-536C10.3, RP11-226E21.4, OR11A1, DNAJC10, ZNF71, FAM241A, ASTN2,
FOXL2NB, MBD5, AKR1B15, GOLGA2P11, GLYATL1B, NAPG, FCRL5, SLC35D4, IQCF3, TMC2, RP11-455G16.1, SULT1C5P, SPTLC3, FBXL2, AP002962.1, ALG10B, FRK, CCDC125, METAP1D, RP11-453N18.1, MANSC1, SRD5A1, DNPH1, ALPK1, MTRFR,
CSTPP1, TPTE2P2, SHPRH, LECT2, PUS7L, RP11-296P7.4, BLOC1S6, ZNF780A, NOPCHAP1, ATP5F1AP10, RP11-749H20.3, ZNF480, RP11-153M7.3, SLC22A25, MAS1, REV3L, CCDC122, KIAA2012, PARP15, ERVW-1, UTS2B, RANBP17, ANKRD30B, CCDC144A, ZNF774,
TPH2, ZNF280D, GLIPR1L2, RP5-1063M23.3, INTS6, RP11-484L7.2, C2orf92, ASB3, FSIP2, TEX9, CCDC144BP, AC008072.1, CYP46A1, TMEM212, TRBV13, HTN3, ZNF773, RPAP2, XAF1, RP11-47I22.4, CCDC171, ZNF333, SHISA9, RP11-10O17.1
